Organism: Caenorhabditis elegans
Source: WormBase anatomy annotations

Genes expressed here (2):
- elt-1 (GATA-type domain-containing protein;Transcription factor elt-1): WBPaper00053295
- mcm-4 (DNA replication licensing factor mcm-4): WBPaper00037904

Structure: V3R.p
post-embryonic cell of pedigree V3R.p
Identifier: WBbt:0007425
Parent terms: is a post-embryonic cell
